GO term: regulation of G2/MI transition of meiotic cell cycle
Species: Homo sapiens
Database: Gene Ontology annotations
Description: Any signaling pathway that modulates the activity of a cell cycle cyclin-dependent protein kinase to modulate the switch from G2 phase to MI phase of the meiotic cell cycle.
Identifier: GO:0110030
Parent terms: is a regulation of meiotic cell cycle phase transition; is a regulation of cell cycle G2/M phase transition
Regulates: regulates G2/MI transition of meiotic cell cycle
Child terms with annotated genes: negative regulation of G2/MI transition of meiotic cell cycle (3); positive regulation of G2/MI transition of meiotic cell cycle (3)
Aspect: biological process
Evidence codes: IMP mutant phenotype

Genes annotated directly (1):
- USP17L2 (ubiquitin specific peptidase 17 like family member 2): involved in, IMP PMID:20228808

Further genes annotated to more specific terms (6):
CDC25C PDIK1L STK35 CDC25B PKMYT1 CDC25A
